NAD+ binding
Pseudomonas aeruginosa PAO1, Gene Ontology annotations

Binding to the oxidized form, NAD, of nicotinamide adenine dinucleotide, a coenzyme involved in many redox and biosynthetic reactions.

Identifier: GO:0070403
Synonyms: NAD (oxidized) binding; oxidized NAD binding; oxidized nicotinamide adenine dinucleotide binding
Parent terms: is a anion binding; is a NAD binding
Aspect: molecular function
Evidence codes: IDA direct assay; IEA electronic annotation; ISS sequence or structural similarity

Genes annotated directly (2):
- wbpB (UDP-N-acetyl-2-amino-2-deoxy-D-glucuronate oxidase): enables, IDA PMID:19348502
- hom (homoserine dehydrogenase): enables, ISS

Genes annotated directly: enables, IEA (8):
- PA1197 (NAD-dependent protein deacylase)
- fadB
- PA1125 (NAD-dependent protein deacylase)
- PA1737 (3-hydroxyacyl-CoA dehydrogenase)
- PA1628 (3-hydroxyacyl-CoA dehydrogenase)
- PA3590 (3-hydroxyacyl-CoA dehydrogenase)
- cdhA (3-hydroxybutyryl-CoA dehydrogenase)
- PA5188 (3-hydroxyacyl-CoA dehydrogenase)
